Kinase: ROCK1 (Rho associated coiled-coil containing protein kinase 1)
Species: Homo sapiens
Database: KEA3, PhosD.All library
Content: substrates predicted by PhosD

Predicted substrates (275):
ABLIM1, ADD1, ADD2, AHNAK, AKT1, AKT2, ALK, AMHR2, ANAPC4, AP2A1, APC, APIP, ARF6, ARHGAP24, ARHGAP26, ARHGAP35, ARHGAP5, ARL4D, ARMCX2, ASAP1, ASB15, ASB16, ASB2, ASB9, ATP6V1H,
ATXN10, AURKB, AURKC, BBS1, BBS2, BBS7, BCAS3, BMPR2, BMX, BRAF, CAMK2D, CAPN1, CBL, CDC42, CDC42BPA, CDK1, CDK15, CDK2, CDK5, CDKN2A, CENPA, CHAF1B, CHD3, CHEK2, CHUK,
CIB1, CIT, CLIP4, CRMP1, CSK, CSNK2A1, CSNK2A2, CTNNB1, DAPK1, DAPK3, DAXX, DCAF1, DDB1, DES, DLG1, DMPK, DPYSL2, DPYSL4, DPYSL5, DYRK1A, ECT2, EED, EGFR, EHMT1, EHMT2,
EIF3I, EPHA2, EPHB1, EPS8L2, ERBB2, EZR, FBXW7, FES, FGR, FHOD1, FLT1, FMNL1, FRK, FYN, GIT1, GOPC, GRB14, GRB7, GRIP1, GSK3B, H2AC20, H2AC4, H2AX, H2AZ1, H2BC26,
H2BC3, H3C1, H4C16, HERC1, HIPK3, HMG20B, HRAS, HTRA2, HTT, HUNK, IGF1R, IKBKB, IKBKE, IL16, ILK, IPO4, IQGAP1, IRS1, IRS4, ITSN1, ITSN2, JAK2, KPNB1, LATS1, LCK,
LEF1, LIMK1, LIMK2, LPXN, LRRK2, LYN, MACROH2A1, MAGI2, MAGI3, MAP2K1, MAP2K3, MAP2K4, MAP2K6, MAP2K7, MAP3K1, MAP3K11, MAP3K3, MAP3K5, MAPK10, MAPK14, MAPK8, MAPK8IP1, MAPK8IP2, MAPK8IP3, MAPK9,
MAPKAPK2, MAST1, MAST2, MAST3, MCF2, MED16, MET, MICAL1, MICALL1, MMS19, MPHOSPH8, MPP3, MPRIP, MSN, MYL12B, MYLIP, MYLK, NEFL, NF2, NFKB1, NHERF1, NHERF2, NOC2L, NOC4L, NOTCH1,
NSD2, NUAK1, NUMB, OSBP2, PAK1, PAK2, PAK4, PAN2, PARD3, PDGFRA, PDGFRB, PDLIM1, PHLPP2, PIK3R1, PKN1, PKN2, PKP1, PKP2, PLCB3, PLCG1, PLD2, PLEKHA5, PLEKHG5, PLXNB1, PPP1R12A,
PPP2R1A, PRKACA, PRKCA, PRKCB, PRKCD, PRKCZ, PRKDC, PRKG1, PRPH, PRX, PTEN, PTK2, PTK2B, PTPN14, PXN, RAB8B, RAC1, RACK1, RAF1, RANBP2, RASA1, RBBP4, RBBP7, RDX, RET,
RHOA, RHOC, RHOU, RIC8A, RIF1, RIPK2, RIPK3, RND2, RND3, ROCK1, ROCK2, RPS6KA3, RPS6KA5, RYK, S100A1, S100B, S100P, SCYL3, SGK1, SHC1, SKIC8, SOX9, SPTA1, SPTAN1, SRC,
SRPK1, SSH1, SSH3, SSRP1, STAP2, STAT1, STAT3, STK11, SYK, TGFB1I1, TJP1, TLN1, TNIK, TNS3, TOX4, TRIOBP, TRIP6, TSC2, TSSK6, TTBK2, VIM, WDR5, WNK1, YES1, ZDHHC17
